Blood expression cluster 10: Non-specific - Membrane trafficking
Homo sapiens, Human Protein Atlas

Genes (408):
NIPSNAP3A, PARVB, RNF122, NAGK, CTSC, N4BP2L1, SRC, EDF1, CPNE9, GALNT1, IGF2BP2, ZNHIT1, STK24, ARSB, WDFY2, SRPRA, MAP10, MILR1, SH2B3, FCER1G, TMEM258, ZDHHC17, SLC2A6, NKIRAS2, COPG1,
AKR1A1, BCAT1, DNAAF8, YWHAG, IDH2, CMTM3, CTNS, SLC35A1, ADA, H3C14, BSCL2, COX7A2, CST3, GRAMD4, DAP, SPCS1, TXN, ACAA1, WDR45, CDH23, MANBAL, CREB3, VASH1, USF2, TMED9,
PSMB6, NDUFA11, GNAS, NSF, H2AJ, SULF2, HSPB9, ARF4, TMED3, ENSG00000283761, TFCP2, MRPL27, EIF2B4, EIF6, FIG4, SMIM3, KCTD20, MICAL1, DNAJA1, ERI2, SMIM7, SLC43A3, ARSD, GALK1, UBE2A,
NELFE, SEC23B, EGFL7, OAS1, CLCC1, ROMO1, ABITRAM, NUDT1, TP53I3, TTC17, SHTN1, QNG1, CISD2, TBC1D9B, COA7, NIPSNAP2, ATP5MK, DST, DDOST, SIRT2, NDUFV3, ALDH2, NMT1, UROD, C8orf76,
SERP1, GTF3C2, PLEK, SCARB2, SLC1A4, LEPROT, BRK1, MGAT2, REEP4, G6PC3, MS4A4A, GBA2, ARMH1, PSMA6, TMED7-TICAM2, LAP3, PGGT1B, SETD4, ACAD10, TMEM175, CPNE8, PSMB7, CTSB, PIEZO1, FPGT,
IFTAP, B3GALNT2, CIAO2B, MARS1, INSR, XPNPEP1, ENSG00000267740, TCP11L1, LYPLA1, DUSP3, SNAPIN, NDUFS2, ZEB2, BUD13, ENSG00000271810, CLDN23, ROGDI, TBC1D7, TRIM36, HSD17B4, CANX, SRP14, GUCY1A1, VDAC3, SCNM1,
ENSG00000290318, HCCS, COPA, SIL1, UBXN6, SPTLC2, GGCX, ADPGK, RPP25, SIVA1, C11orf71, PSPC1, PSMD7, MED8, SLC1A5, TMEM218, MPEG1, PEA15, LILRB4, DERA, RBX1, EPHX1, MRPL55, NDUFS7, HEXA,
AGFG1, MTMR14, HSPA5, FAM234A, U2AF1, TMT1A, ANXA2, DNAJC13, KPTN, MPND, SMCO4, NDUFB3, FHOD1, ATAT1, ARFGAP1, POLR3C, COX7B, C19orf33, FIBP, NCKAP1L, DNAJC5, FMO5, DCAF12, LHFPL2, SLC39A11,
SPA17, TLR7, CLTC, RNF7, TMEM208, GNA15, KLHL6, MIIP, POLR2G, KCNMB1, KRT8, DDX49, CCDC47, ITPRID2, SLC26A6, SCAMP2, CDC37, TMEM14C, PLOD3, SFT2D1, ATPAF2, TAX1BP3, ANO6, TEN1, RNF114,
SFT2D2, TM9SF1, CBFA2T3, PRPF40A, NDUFC2-KCTD14, ECPAS, GTF2A2, MCRIP1, TTYH2, SLITRK4, ETV5, KIRREL3, ADPRH, DACH1, VPS35, SFXN5, EIF4ENIF1, POMP, ECI1, XRCC4, ELOA, P4HB, RNF123, ECHS1, PSMB2,
SCHIP1, CLTA, CLN8, MORN2, FMNL2, LACC1, TRABD, THTPA, NPC2, MED20, ENSG00000268133, TMEM165, SLC66A2, PI4KA, COA5, ADCK5, EMC7, MS4A6A, SEC61B, FBLN1, BORCS7, SEC61A1, DYNLL1, RPN2, TATDN3,
IGFLR1, SERPINB8, ZSWIM7, RRP36, GSTP1, COXFA4, SNAP29, ZNF433, MAFG, P3H1, ARF1, CHCHD5, CTSZ, DAPK1, CDK5, ATP5PF, SPHK2, ETFB, CUX1, TPP1, EPHX3, AAR2, DRC4, RC3H2, KYNU,
LRRC41, NAA38, CMKLR1, CAPN1, TBL2, PTPN18, POLB, PHYH, CDK16, FIRRM, SSR1, COPB2, PRPF4, ENSG00000267001, UBL7, LOC128706665, S100A3, FPR3, SDCCAG8, THAP8, FERMT3, DELE1, QPRT, TCEAL9, NDUFB10,
CAPG, ARNT, LMAN2, MXD4, UQCRQ, ATAD3B, FAM135A, KDELR2, APEH, PSMC1, CAPNS1, MED12L, BST2, IFI35, MVB12A, SF3B5, FOSL1, SLC39A3, ACY3, INPPL1, ANTXR2, NSL1, LSM4, MAGT1, SLC39A6,
COPZ1, WDR13, PDIA6, CGAS, FBXO42, EXOSC4, CINP, SEPTIN2, YWHAE, VAMP8, RPS6KA4, ZNF215, PHYKPL, PTPRE, INPP4A, RTL8A, SOX4, SRD5A3, VPS35L, ST14, COMMD9, CALU, SYS1, NAGA, LAPTM4A,
SLC25A11, ANAPC11, PRKAG1, ATP5PD, KIF5B, DBNL, DNASE1L1, MTIF3, FADS1, PLXNB2, DPCD, RPE, IFNAR2, PHETA2, P2RY1, NANS, GMPPA, COX6B1, WDR83OS, ADCY7, TCAIM, H1-0, RFT1, EID1, ACAD9,
IDH1, MPLKIP, GUSB, NDUFA1, KLF10, ZBED8, COX8A, MACROH2A1
